Gene set: negative regulation of nematode larval development (GO:0061064)
Species: Caenorhabditis elegans
Database: WormEnrichr library GO Biological Process GeneRIF
Set type: genes linked to the term through PubMed papers that mention both

Genes (12):
nhr-60, ire-1, agef-1, xbp-1, daf-4, hbl-1, pek-1, crn-7, let-23, nuc-1, unc-101, arf-5
